Organism: Homo sapiens
Source: Probes & Drugs

Targets (4):
- AR (androgen receptor): biochemical pActivity 4.77
- NR3C1 (nuclear receptor subfamily 3 group C member 1): biochemical pActivity 4.86; cellular pActivity 4.27
- NR3C2 (nuclear receptor subfamily 3 group C member 2): antagonist; biochemical pActivity 6.91; cellular pActivity 6.7; drug target
- PGR (progesterone receptor): biochemical pActivity 4.7

Compound: EPLERENONE
